Cell type: SOX9+ epithelial cell, uterus
Species: Homo sapiens
Database: Human Reference Atlas ASCT+B tables
Located in: stratum basalis
Organ: uterus
References: https://doi.org/10.1101/2021.01.02.425073

Gene markers (3):
EPCAM MMP7 SOX9
